# dilated cardiomyopathy-hypergonadotropic hypogonadism syndrome

Organism: Danio rerio
Source: Alliance of Genome Resources disease annotations
Evidence codes: IEA electronic annotation

A syndrome characterized by dilated cardiomyopathy and hypergonadotropic hypogonadism that has material basis in heterozygous mutation in the LMNA gene on chromosome 1q22.

Associated genes (1):
- lmna (lamin A): implicated via orthology, IEA based on LMNA (Hsa)

Identifier: DOID:0111584
Synonyms: cardiogenital syndrome; cardiomyopathy with primary testicular failure; congestive cardiomyopathy-hypergonadotropic hypogonadism syndrome; congestive cardiomyopathy with hypergonadotropic hypogonadism; congestive or dilated cardiomyopathy with hypergonadotropic hypogonadism; dilated cardiomyopathy with hypergonadotropic hypogonadism
Parent terms: is a autosomal dominant disease; is a dilated cardiomyopathy; is a gonadal dysgenesis; is a syndrome; is a Laminopathies
